microRNA set: EIF4EBP2
Species: Homo sapiens
Database: miEAA, NPInter mature

microRNAs (23):
hsa-miR-1182, hsa-miR-1271-5p, hsa-miR-130a-3p, hsa-miR-130b-3p, hsa-miR-182-3p, hsa-miR-193a-3p, hsa-miR-21-3p, hsa-miR-23a-3p, hsa-miR-23b-3p, hsa-miR-23c, hsa-miR-30a-3p, hsa-miR-30d-3p, hsa-miR-30e-3p, hsa-miR-3183, hsa-miR-377-3p, hsa-miR-520a-3p, hsa-miR-525-3p, hsa-miR-561-3p, hsa-miR-590-3p, hsa-miR-664a-3p, hsa-miR-760, hsa-miR-877-3p, hsa-miR-96-3p
